Tourette Syndrome
Homo sapiens, Harmonizome dataset CTD Gene-Disease Associations

A tic disorder that is characterized by multiple physical (motor) tics and at least one vocal (phonic) tic present for more than a year. (Human Disease Ontology, DOID_11119)

Link: http://ctdbase.org/detail.go?type=disease&acc=MESH:D005879
Set type: disease
Association: gene-disease associations by manual literature curation
Measurement: association by literature curation

Genes (36):
GTS SLITRK1 DRD3 DRD2 BDNF PRL HOMER1 KCNH2 TH OPRM1 FOS EGR1 CYP2D6 HTR2C NTRK2 CAT AVP PENK HTR2A OPRD1 HMGCS1 ARC ABCB1 CYP3A4 MAOB
SLC6A3 CRH CASP3 GSK3B SLC22A2 TNF BCL2 COMT OPRK1 SLC6A4 GAD1
